Cco
Homo sapiens, Enrichr library Jensen TISSUES

Set type: genes or proteins expressed in a tissue or cell type
Resource: http://tissues.jensenlab.org/

Genes (17):
- ALDH3B2 (aldehyde dehydrogenase 3 family member B2)
- ANAPC10 (anaphase promoting complex subunit 10)
- ANAPC15 (anaphase promoting complex subunit 15)
- BCO1 (beta-carotene oxygenase 1)
- CCS (copper chaperone for superoxide dismutase)
- CDC20 (cell division cycle 20)
- COCH (cochlin)
- COX4I1 (cytochrome c oxidase subunit 4I1)
- COX4I2 (cytochrome c oxidase subunit 4I2)
- COX5B (cytochrome c oxidase subunit 5B)
- COX7B (cytochrome c oxidase subunit 7B)
- DDX11-AS1 (DDX11 antisense RNA 1)
- MAD2L1BP (MAD2L1 binding protein)
- MFSD11 (major facilitator superfamily domain containing 11)
- MOK (MOK protein kinase)
- RDH16 (retinol dehydrogenase 16)
- SLC25A3 (solute carrier family 25 member 3)
